Organism: Homo sapiens
Source: Human Reference Atlas ASCT+B tables
Organ: prostate female
References: DOI: 10.1002/path.5751

Gene markers (3):
MYH6, ACTA2, TNNI1

Cell type: TNNI1+ skeletal muscle cell, prostate female
Located in: female external urethral sphincter
